MTMR9
Homo sapiens, miEAA, miRTarBase mature

microRNAs (60):
hsa-miR-106a-5p, hsa-miR-106b-5p, hsa-miR-130b-3p, hsa-miR-1323, hsa-miR-142-3p, hsa-miR-148a-3p, hsa-miR-150-5p, hsa-miR-17-5p, hsa-miR-186-3p, hsa-miR-192-5p, hsa-miR-20a-5p, hsa-miR-20b-5p, hsa-miR-21-5p, hsa-miR-212-5p, hsa-miR-215-5p, hsa-miR-302a-3p, hsa-miR-302b-3p, hsa-miR-302c-3p, hsa-miR-302d-3p, hsa-miR-302e, hsa-miR-3065-5p, hsa-miR-34a-5p, hsa-miR-3529-3p, hsa-miR-3674, hsa-miR-372-3p,
hsa-miR-373-3p, hsa-miR-374a-3p, hsa-miR-433-3p, hsa-miR-4453, hsa-miR-4454, hsa-miR-4502, hsa-miR-4538, hsa-miR-4731-5p, hsa-miR-4757-5p, hsa-miR-495-3p, hsa-miR-5089-5p, hsa-miR-512-3p, hsa-miR-519d-3p, hsa-miR-520a-3p, hsa-miR-520b-3p, hsa-miR-520c-3p, hsa-miR-520d-3p, hsa-miR-520e-3p, hsa-miR-520g-3p, hsa-miR-520h, hsa-miR-526b-3p, hsa-miR-548o-3p, hsa-miR-552-5p, hsa-miR-5582-3p, hsa-miR-5589-5p,
hsa-miR-5688, hsa-miR-619-5p, hsa-miR-6506-5p, hsa-miR-6744-3p, hsa-miR-6790-3p, hsa-miR-6821-3p, hsa-miR-6878-3p, hsa-miR-7-1-3p, hsa-miR-7-2-3p, hsa-miR-93-5p
